Gene set: 18160665-TableS5
Species: Homo sapiens
Database: Harmonizome dataset GeneSigDB Published Gene Signatures
Study: PMID:18160665
Link: http://genesigdb.org/genesigdb/signaturedetail.jsp?signatureId=18160665-TableS5
Set type: PubMedID
Association: gene-PubMedID associations by PubMedID of publication reporting gene signature
Measurement: association by data aggregation

Genes (911):
ABTB1, ACOT7, ACP1, ACP3, ACTB, ACTG1, ACTG2, ACTN1, ACTR2, ACY1, ADARB1, ADGRE5, ADORA2A, ADSS2, AEN, AGER, AHI1, AHR, AIFM1, AIMP1, AK1, AK2, AK9, AKAP1, AKT1,
AKT2, AKT3, ALDH5A1, ALKBH1, ANAPC2, ANGPTL1, ANKRD17, ANTXR1, APEX1, ARHGDIB, ARIH2, ARL2BP, ARL8B, ARPC2, ASAH1, ASNS, ASPM, ATAD1, ATE1, ATF3, ATF4, ATF5, ATF7IP, ATG12, ATP11B,
ATP2A3, ATP2C1, ATP5F1B, ATP5PF, ATP5PO, ATP6AP1L, ATP8A1, AUP1, AURKA, BACH2, BAD, BAG3, BANK1, BBX, BCAS2, BCAS4, BCL11A, BCL2, BCL2A1, BCL2L1, BCL3, BCL7A, BCLAF1, BIRC2, BIRC3,
BIRC5, BLNK, BLTP3A, BMPR2, BNIP2, BORCS8-MEF2B, BRCC3, BRD4, BRWD3, BTF3, BTG1, BTG3, BTK, BTLA, BTNL9, BUB1, BUD31, BZW2, C4orf46, C5, C5AR1, C7, CAB39, CALM1, CALR,
CAMK2D, CANX, CARMIL1, CAT, CBLB, CCDC110, CCDC18, CCDC191, CCDC50, CCDC86, CCDC93, CCN1, CCNA2, CCNB1, CCNDBP1, CCNH, CCNI, CCNL1, CCR7, CCT3, CD164, CD180, CD1A, CD1D, CD27,
CD36, CD37, CD40, CD44, CD48, CD53, CD55, CD6, CD82, CD99, CDC123, CDC42, CDK14, CDK2, CDK4, CDK6, CDK7, CDK9, CDKN1A, CDKN3, CDT1, CEBPB, CEBPZ, CENPA, CENPE,
CEP55, CETN3, CFAP20, CFLAR, CHAF1A, CHD1, CHD2, CHEK1, CHID1, CHUK, CLCN7, CLEC2D, CLECL1, CLK1, CLK3, CLOCK, CLPP, CMPK1, CMTM6, CNOT11, CNOT6L, CNOT9, COL15A1, COL9A2, COPE,
COPS4, COPS5, CORO1A, COTL1, COX14, CPLANE1, CRISP3, CRK, CRTC2, CRYBG1, CS, CSE1L, CSK, CSMD2, CSNK1A1, CSNK1D, CSNK2A1, CSTB, CTH, CTLA4, CTNNB1, CTNNBL1, CTR9, CTSA, CTSL,
CTSW, CUL2, CXCR5, CYB5B, CYCS, CYP2A6, DAD1, DAP, DAP3, DAPP1, DBNDD2, DCK, DCLRE1A, DCP1A, DCTD, DDB1, DDX17, DDX18, DENND3, DESI2, DGKA, DHFR, DHRS9, DHX57, DIPK2A,
DLD, DMXL1, DNA2, DNAH1, DNAJA2, DNAJC10, DNAJC7, DNMT1, DOK1, DPF2, DR1, DUSP5, DUT, DYRK1A, DYRK3, E2F4, EAF2, EBF1, EBI3, EDEM3, EEF1B2, EGLN1, EI24, EIF1AX, EIF2B1,
EIF2S1, EIF2S2, EIF3E, EIF4E, EIF4E2, EIF4G1, EIF4G2, EIF5, ELAC1, ELF4, ELK1, ELL2, ELN, ELOA, ELOC, ELOVL5, EMB, EML6, ENG, ENO1, ENO2, ENPP2, ENTPD1, EP300, EPHB6,
EPO, EPRS1, EPS8, ERCC3, ERG28, ESCO2, ETS2, EWSR1, EXOC5, F2, F2RL2, FADD, FAF1, FAIM, FAM117B, FAR1, FAS, FBXW11, FCRL2, FCRL4, FEN1, FERMT2, FGD3, FGF11, FGF5,
FH, FLI1, FN1, FNIP1, FOXO1, FTH1, FTL, FTSJ1, FUBP1, FUT8, FZD7, GABARAPL2, GAPDH, GARS1, GATA6, GCA, GCLC, GEM, GIPC1, GIT2, GLA, GLIPR1L2, GLO1, GLRA3, GLRX,
GLS, GLUL, GMPS, GNAI2, GNAI3, GNAQ, GNB1, GNB2, GNB3, GNG10, GNG2, GNL3, GOLGA6A, GOLM1, GOT1, GOT2, GPI, GPR183, GRAP, GRB2, GRK2, GSPT1, GSTO1, GTF2F2, GTF3C2,
H2AX, H3-3B, HADHB, HAUS6, HCK, HCLS1, HDAC3, HIF1A, HIF3A, HLA-DOB, HLA-DPB1, HMGA1, HMGB2, HMGN2, HNRNPC, HOXB13, HOXB8, HPRT1, HSD17B12, HSP90AA1, HSP90B1, HSPA5, HSPA9, HTR3A, HVCN1,
ICAM1, ID2, IDH3A, IDH3G, IDI1, IER5, IFI30, IGF2BP3, IGF2R, IGHG1, IK, IKZF1, IL10, IL10RB, IL16, IL17RA, IL18RAP, IL21R, IL24, IL2RA, IL4R, IL6, ILK, IMPDH1, ING1,
INPP5A, IQCB1, IRF4, IRF8, ISG20, ITGA5, ITGA6, ITGB1, ITGB6, ITIH4, ITSN2, JAK1, JMY, JPT1, JUN, JUNB, KATNA1, KBTBD8, KCNA3, KDELR1, KDM1A, KDM4B, KDM4C, KIT, KLF12,
KLF13, KLF6, KLHL14, KLHL5, KLRC4, KMT2C, KPNA3, KPNB1, L3MBTL1, LAMTOR1, LARP1B, LCK, LCP1, LDHA, LGALS1, LHFPL1, LILRB1, LITAF, LMNB1, LMO2, LNPK, LRP4, LRR1, LRRC8B, LSM12,
LSM6, LTA, LTAP1, LY6E, LYN, MAD2L1, MAFG, MAL, MAML3, MANF, MAP2K1, MAP3K14, MAP3K8, MAP4K1, MAPK1, MAPK1IP1L, MAPKAPK2, MARCHF1, MARCHF3, MATR3, MAX, MBD6, MBNL1, MCAM, MCL1,
MCM4, MCTP2, MDH1, MECP2, MED13, MED14, MED23, MELK, METTL25, MEX3C, MFNG, MFSD8, MME, MMP1, MMP13, MMP14, MMP17, MMP2, MNAT1, MNDA, MPV17, MRE11, MRPL11, MRPL19, MRPL43,
MRPS10, MRPS15, MS4A1, MTHFD1, MTHFD2, MX2, MYB, MYC, MYD88, MYO1G, MYO9A, MZT1, NAMPT, NASP, NCAPH, NCF2, NCOA2, NCOA4, NCOR2, NDUFA8, NDUFV2, NECAP2, NEDD8, NEK6, NET1,
NFATC1, NFATC4, NFKB1, NFKB2, NFKBIA, NIN, NIPA2, NME1, NOLC1, NOMO1, NOP56, NPAT, NPM1, NR4A1, NRAS, NRG1, NSD2, NSMAF, NUCLEOLIN, NUP153, NUP50, OCLN, OGT, OSTF1, OTUB1,
OXSR1, PAICS, PAIP2, PARG, PARVG, PBK, PBXIP1, PCNA, PCNX4, PCOLCE2, PDCD2, PDCD4, PDCD5, PDHB, PDIA3, PDIA4, PDS5A, PDSS1, PES1, PFN1, PGAM1, PGD, PGRMC1, PHACTR1, PHB2,
PHC2, PIAS1, PIAS2, PIEZO1, PIGF, PIK3R2, PLCB4, PLCG2, PLEK, PLK1, PLK4, PLOD1, PLOD2, PNP, PNPLA7, POLA2, POLE3, POLR2B, PON3, POSTN, POU2AF1, POU2F1, POU2F2, PPAT, PPIB,
PPIL4, PPM1A, PPM1G, PPP1CA, PPP1R15A, PPP1R15B, PPP1R8, PPP1R9B, PPP2CA, PPP2CB, PPP2R1A, PPP2R2A, PPP2R3B, PPP2R5A, PPP3R1, PPP4C, PPP6C, PPP6R1, PPP6R2, PRDX4, PRELID1, PRKACA, PRKAR1A, PRKCB, PRKCZ,
PRKD3, PRKG1, PRMT1, PRP4K, PRPF4, PRPS1, PRPSAP2, PRR11, PRSS1, PSMD14, PSMD6, PSME3, PSMF1, PSPC1, PTBP1, PTDSS1, PTGES3, PTK2B, PTN, PTP4A1, PTPN1, PTPN13, PTPN2, PTPN9, PTPRJ,
PTPRN2, PTPRZ1, R3HDM4, RAB10, RAB11A, RAB1B, RAB2A, RAB5C, RABGAP1L, RAC1, RAC2, RAD1, RAD21, RAD23A, RAD51, RAD52, RALA, RAN, RANBP9, RAP1A, RAP1B, RAP1GAP2, RARG, RASA2, RASGRP1,
RASGRP2, RB1, RBM4B, RBM5, RBPMS, RCC1, RCN2, REEP5, RERE, REXO2, RFC3, RFC4, RFTN1, RGS14, RGS3, RHBDD1, RHBDL2, RHEB, RHOA, RHOC, RHOH, RIOK2, RIPOR2, RLF, RMDN1,
RNASET2, RNF19A, ROR1, RPL10, RPL13, RPLP0, RPP30, RPS15A, RPS6KA1, RPS6KA3, RPS6KB1, RRBP1, RRM1, RRM2, RTN4, RUFY2, RUNX3, RUVBL2, RXRB, SACK1A, SACK1G, SAP130, SCARB1, SCARB2, SCD,
SCN3B, SCYL1, SDC2, SDHB, SEC62, SERF1A, SERTAD2, SGK1, SIAH1, SIAH2, SIN3A, SKA3, SLA2, SLC15A2, SLC25A38, SLC25A5, SLC26A2, SLC2A3, SLC2A5, SLC30A4, SLC35E1, SLC38A2, SLC39A14, SLC7A5, SLC9A8,
SNAP23, SNW1, SNX2, SOCS1, SOCS3, SOS1, SOX4, SPARC, SPARCL1, SPDYE1, SPG7, SPRYD7, SPTB, SPTLC2, SRF, SRP14, SRP72, SRP9, SRPK1, SRPK2, SRSF3, SSBP1, SSH2, SSR4, ST8SIA4,
STAG1, STAG2, STAT3, STAT5B, STK11, STK24, STK38, STK38L, STRBP, SUMO1, SUN1, SUPT3H, SWAP70, SYK, SYT17, SZRD1, TAC4, TACC1, TANK, TCF12, TDG, TESC, TFAM, TFCP2, TFRC,
TGDS, TGFA, TGFB2, THRAP3, TLE5, TLR10, TLX1, TM7SF3, TMED10, TMEM109, TMEM123, TMEM131L, TMEM134, TMEM156, TMEM167B, TMEM41B, TMEM50A, TNF, TNFAIP3, TNFRSF1A, TNK2, TNRC6B, TOP1, TOP2A, TOR1A,
TP53BP1, TP53BP2, TPI1, TPP1, TRAF2, TRAM1, TRAP1, TRIM37, TRIP10, TSC2, TSG101, TSPAN13, TSPAN32, TTC13, TTN, TUBA1A, TUBA4A, TUBB, TUBG1, TUFM, TXK, TXN, TXNRD1, TYRO3, UBA1,
UBE2A, UBE2D1, UBE2H, UBE2J1, UBE2S, UBE2V1, UBE3C, UBQLN2, UCK2, UGP2, ULBP2, UNC93B1, UQCRC2, USP9X, UVRAG, VASP, VBP1, VEGFA, VIM, VPS35, VPS37B, VPS39, VRK2, WDFY4, WDR1,
WDR11, WDR33, WDR5, WDR91, WEE1, WIPF1, WSB1, XCL1, XDH, XPO1, XRCC5, XYLT1, YIF1B, YWHAE, YWHAQ, YWHAZ, YY1AP1, ZAP70, ZBTB14, ZFAND5, ZFAND6, ZFP3, ZFP36, ZMIZ1, ZMIZ2,
ZNF117, ZNF148, ZNF154, ZNF17, ZNF248, ZNF394, ZNF528, ZNF605, ZNF783, ZNF784, ZXDC
